microRNA set: JARID2
Species: Homo sapiens
Database: miEAA, TransmiR Transcription factors precursor

microRNAs (180):
hsa-mir-4801, hsa-mir-486-1, hsa-mir-1264, hsa-mir-4428, hsa-mir-1915, hsa-mir-7-2, hsa-mir-128-2, hsa-mir-3621, hsa-mir-1910, hsa-mir-181c, hsa-mir-3183, hsa-mir-1224, hsa-mir-3616, hsa-mir-219b, hsa-mir-548b, hsa-mir-4281, hsa-mir-3936, hsa-mir-181d, hsa-mir-3085, hsa-mir-6828, hsa-mir-9718, hsa-mir-449a, hsa-mir-582, hsa-mir-6080, hsa-mir-5680,
hsa-mir-615, hsa-mir-185, hsa-mir-503, hsa-mir-424, hsa-mir-34a, hsa-mir-5190, hsa-mir-483, hsa-mir-6788, hsa-mir-548ao, hsa-mir-4526, hsa-mir-3194, hsa-mir-6891, hsa-mir-9983, hsa-mir-4734, hsa-mir-592, hsa-mir-5586, hsa-mir-4257, hsa-mir-6086, hsa-mir-1258, hsa-mir-4486, hsa-mir-2682, hsa-mir-663a, hsa-mir-4308, hsa-mir-3605, hsa-mir-7843,
hsa-mir-3151, hsa-mir-4251, hsa-mir-4688, hsa-mir-10b, hsa-mir-4476, hsa-mir-4726, hsa-mir-3182, hsa-mir-34b, hsa-mir-488, hsa-mir-8077, hsa-mir-26b, hsa-mir-4439, hsa-mir-34c, hsa-mir-4528, hsa-mir-648, hsa-mir-7844, hsa-mir-137, hsa-mir-147b, hsa-mir-708, hsa-mir-4644, hsa-mir-6888, hsa-mir-1298, hsa-mir-139, hsa-mir-764, hsa-mir-449b,
hsa-mir-4501, hsa-mir-132, hsa-mir-1247, hsa-mir-4671, hsa-mir-6787, hsa-mir-4696, hsa-mir-1233-2, hsa-mir-3692, hsa-mir-5579, hsa-mir-1469, hsa-mir-4783, hsa-mir-613, hsa-mir-575, hsa-mir-8058, hsa-mir-3117, hsa-mir-3131, hsa-mir-196a-1, hsa-mir-4477b, hsa-mir-23c, hsa-mir-6502, hsa-mir-4297, hsa-mir-4317, hsa-mir-95, hsa-mir-4798, hsa-mir-9-2,
hsa-mir-7855, hsa-mir-6759, hsa-mir-504, hsa-mir-6756, hsa-mir-4320, hsa-mir-455, hsa-mir-3920, hsa-mir-5691, hsa-mir-548as, hsa-mir-3155a, hsa-mir-3167, hsa-mir-4634, hsa-mir-6720, hsa-mir-6811, hsa-mir-6860, hsa-mir-7853, hsa-mir-4715, hsa-mir-1289-2, hsa-mir-124-3, hsa-mir-7152, hsa-mir-1911, hsa-mir-653, hsa-mir-4731, hsa-mir-3666, hsa-mir-203a,
hsa-mir-4540, hsa-mir-7704, hsa-mir-4473, hsa-mir-5690, hsa-mir-605, hsa-mir-4681, hsa-mir-10a, hsa-mir-1912, hsa-mir-212, hsa-mir-10396a, hsa-mir-569, hsa-mir-4520-1, hsa-mir-4485, hsa-mir-4637, hsa-mir-219a-2, hsa-mir-9986, hsa-mir-935, hsa-mir-578, hsa-mir-922, hsa-mir-6774, hsa-mir-9-3, hsa-mir-9-1, hsa-mir-6841, hsa-mir-203b, hsa-mir-1233-1,
hsa-mir-196b, hsa-mir-7978, hsa-mir-4474, hsa-mir-448, hsa-mir-489, hsa-mir-4446, hsa-mir-6731, hsa-mir-603, hsa-mir-155, hsa-mir-375, hsa-mir-1294, hsa-mir-3648-2, hsa-mir-124-2, hsa-mir-449c, hsa-mir-7973-2, hsa-mir-1182, hsa-mir-4274, hsa-mir-31, hsa-mir-606, hsa-mir-6813, hsa-mir-3200, hsa-mir-548ax, hsa-mir-548f-1, hsa-mir-4740, hsa-mir-4799,
hsa-mir-1179, hsa-mir-4499, hsa-mir-129-2, hsa-mir-548f-2, hsa-mir-346
